LINC01483
Homo sapiens, Enrichr library lncHUB lncRNA Co-Expression

Set type: genes whose expression correlates most with the named gene across public RNA-seq samples
Resource: https://amp.pharm.mssm.edu/lnchub/

Genes (100):
AK1, APLP2, ARMCX2, ATP13A4, BORCS8-MEF2B, CAMP, CC2D2B, CD79B, CD83, CPQ, CPVL, CRYGN, CTNNAL1, CTSB, CYRIA, DAPK2, DHRS3, DRC11, DUOX1, DUOX2, DUOXA1, ECRG4, ENTPD1, EPOR, FOXE1,
FRMD3, FSCN2, GDF6, GOLGA8A, GOLGA8B, HHEX, HIRA, IFNA21, IFNW1, IGSF1, IL4, IL40, INPP5J, ITGA9, KCNAB1, KCNJ16, LCN12, LIPG, LMO3, LONRF2, LRRK2, MAOA, MEF2B, MGAT4C, MUC15,
MXRA7, NALF2, NKX2-1, NLRP11, NOD1, NPC2, NPNT, PBX3, PBXIP1, PCSK2, PDE8B, PIWIL1, PLPP3, PSMA8, PTCHD4, RAPGEF3, RNF146, RSPH6A, RTL4, RXRG, SCN4A, SERGEF, SFTA3, SLC17A5, SLC25A29,
SLC4A5, SMIM10L2A, SNX1, SNX25, SNX5, SPMIP7, SPRING1, ST3GAL1, ST3GAL5, ST6GAL2, TCERG1L, TCTN3, TENM1, TG, TMEM243, TNFRSF17, TPMT, TRIM42, TRPC5, TSHR, VSTM4, WDR41, WDR86, ZCCHC12, ZNF486
